GO term: regulation of attachment of spindle microtubules to kinetochore
Species: Rattus norvegicus
Database: Gene Ontology annotations
Description: Any process that modulates the frequency, rate or extent of the attachment of spindle microtubules to the kinetochore.
Identifier: GO:0051988
Synonyms: regulation of kinetochore-microtubule attachment
Parent terms: is a regulation of cell cycle process
Regulates: regulates attachment of spindle microtubules to kinetochore
Child terms with annotated genes: negative regulation of attachment of spindle microtubules to kinetochore (1); positive regulation of attachment of spindle microtubules to kinetochore (9); regulation of attachment of mitotic spindle microtubules to kinetochore (7)
Aspect: biological process
Evidence codes: IBA biological aspect of ancestor; IEA electronic annotation; ISO sequence orthology; ISS sequence or structural similarity

Genes annotated directly (7):
- Cdc42 (cell division cycle 42): involved in, ISS; ISO
- Nek2 (NIMA-related kinase 2): involved in, ISO
- Spag5 (sperm associated antigen 5): involved in, IEA; ISO
- Ect2 (epithelial cell transforming 2): involved in, IEA; ISO
- Racgap1 (Rac GTPase-activating protein 1): involved in, ISO
- Knstrn (kinetochore-localized astrin/SPAG5 binding protein): involved in, IEA; ISS; IBA; ISO
- Apc (APC regulator of WNT signaling pathway): acts upstream of or within, ISO

Further genes annotated to more specific terms (11):
- Cenpe (centromere protein E)
- Ccnb1 (cyclin B1)
- Sirt2 (sirtuin 2)
- Rcc2 (regulator of chromosome condensation 2)
- Kat2b (lysine acetyltransferase 2B)
- Aurkb (aurora kinase B)
- Becn1 (beclin 1)
- Hnrnpu (heterogeneous nuclear ribonucleoprotein U)
- Sirt1 (sirtuin 1)
- Cdk1 (cyclin-dependent kinase 1)
- Kat5 (lysine acetyltransferase 5)
